Organism: Danio rerio
Source: Gene Ontology annotations
Aspect: cellular component
Evidence codes: IBA biological aspect of ancestor

Genes annotated directly (1):
- slbp (stem-loop histone mRNA binding protein): part of, IBA

GO term: histone pre-mRNA 3'end processing complex
A ribonucleoprotein that binds to specific sites in, and is required for cleavage of, the 3'-end of histone pre-mRNAs. The complex contains the U7 snRNP and additional proteins, including the stem-loop binding protein (SLBP) and the exonuclease 3'hExo/Eri-1.
Identifier: GO:0071204
Synonyms: histone 3'end pre-mRNA complex
Parent terms: is a nuclear protein-containing complex; is a ribonucleoprotein complex
